Organism: Caenorhabditis elegans
Source: WormEnrichr library GO Biological Process AutoRIF Predicted zscore
Set type: genes predicted for the term from their co-expression with genes already linked to it

Genes (200):
pqn-41, sfa-1, cash-1, vab-1, hecd-1, spc-1, swsn-7, C06A5.3, let-19, gsp-2, C24H12.4, pdzd-8, lst-6, frl-1, csk-1, jmjd-1.2, sup-37, hmp-1, swsn-3, lat-1, lin-59, chd-3, dgk-4, ubr-5, F55F10.1,
sdc-3, adr-1, sop-2, unc-33, let-526, M03D4.4, tcl-2, Y32H12A.8, mask-1, atm-1, top-2, ubr-4, egl-27, snrp-200, abcf-2, lrp-2, F53A2.9, scc-3, mnk-1, sax-7, bltp-2, C16H3.3, ddr-2, picd-1, T24B8.7,
R04E5.8, nurf-1, lin-13, rha-2, zfp-1, rin-1, fnip-2, ceh-20, F59C12.3, let-363, bed-2, nrd-1, ppm-1.D, nol-53, let-716, fcd-2, afd-1, ssl-1, atg-9, gei-8, bet-2, set-16, kal-1, phkb-1, mig-38,
rbc-2, dip-2, F52G3.1, mel-46, F59E12.9, B0511.12, vps-50, pqn-87, F25G6.1, set-26, dpy-22, dhc-1, pxd-1, wnk-1, ebax-1, daf-15, rpoa-1, pqn-59, sam-10, lin-66, apc-17, ced-1, din-1, spk-1, F53H1.4,
smg-2, swsn-4, thoc-2, rhgf-3, pqn-80, rig-4, xpo-1, rbr-2, mtm-5, ama-1, dnc-1, F39C12.1, him-1, ddx-46, tres-1, plx-1, gei-4, unc-84, smc-3, unc-40, sma-9, unc-34, hrpu-1, pqn-21, baz-2,
Y94H6A.5, attf-3, mes-3, utp-20, phka-1, emb-30, sop-3, cmtr-1, spat-3, epc-1, scpr-1, pbrm-1, syd-2, chd-7, let-418, tftc-1, F57G12.1, hmg-1.1, K10C3.4, lgl-1, trr-1, let-765, smc-4, lin-38, cyk-1,
pac-1, ced-5, AC8.3, Y50D7A.8, fbxc-51, nhl-2, swsn-1, pop-1, chd-1, AC8.10, C52B9.8, F54B3.1, tag-151, pis-1, wdfy-3, unc-70, cbp-1, bet-1, tol-1, cnt-2, smk-1, ten-1, hrpr-1, xnp-1, nucl-1,
tam-1, klp-20, dpy-27, Y92H12BR.7, C06B8.7, let-711, daf-1, ain-2, nsy-1, Y61A9LA.10, ham-2, igcm-3, dpy-21, mbk-2, dlg-1, nog-1, mel-11, Y71G12B.13, F07C6.4, hmr-1, M03C11.3, nosr-1, F46H5.4, mrck-1, mel-28

Set: ribosome biogenesis (GO:0042254)
